Disease: hereditary sensory neuropathy type 1D
Species: Rattus norvegicus
Database: Alliance of Genome Resources disease annotations
Description: A hereditary sensory and autonomic neuropathy type 1 characterized by adult onset of a distal axonal sensory neuropathy affecting all modalities, often associated with distal ulceration and amputation as well as hyporeflexia, although some patients may show features suggesting upper neuron involvement that has material basis in heterozygous mutation in the ATL1 gene on chromosome 14q.
Identifier: DOID:0070156
Synonyms: hereditary sensory and autonomic neuropathy type 1D; hereditary sensory and autonomic neuropathy type ID; hereditary sensory neuropathy type ID; HSAN1D; HSN1D
Parent terms: is a hereditary sensory and autonomic neuropathy type 1
Evidence codes: IEA electronic annotation

Associated genes (1):
- Atl1 (atlastin GTPase 1): implicated via orthology, IEA based on ATL1 (Hsa)
